Organism: Macaca mulatta
Source: Gene Ontology annotations
Aspect: biological process
Evidence codes: IEA electronic annotation

Genes annotated directly: involved in, IEA (4):
ARRB1, GRK2, IFT27, LZTFL1

GO term: negative regulation of protein localization to ciliary membrane
Any process that stops, prevents or reduces the frequency, rate or extent of protein localization to ciliary membrane.
Identifier: GO:1903568
Synonyms: down regulation of protein localisation in ciliary membrane; down regulation of protein localisation to ciliary membrane; down regulation of protein localization in ciliary membrane; down regulation of protein localization to ciliary membrane; down-regulation of protein localisation in ciliary membrane; down-regulation of protein localisation to ciliary membrane
Parent terms: is a negative regulation of protein localization to cilium; is a regulation of protein localization to ciliary membrane; is a negative regulation of protein localization to cell periphery; is a negative regulation of protein localization to membrane
Regulates: negatively regulates protein localization to ciliary membrane
